phosphatidylserine biosynthetic process (GO:0006659)
Danio rerio, FishEnrichr library GO Biological Process GeneRIF Predicted zscore

Set type: genes predicted for the term from their co-expression with genes already linked to it

Genes (90):
ahctf1 ambra1b anln apln aspm asz1 aurka bmb bmp15 brca2 buc ca15b cad caprin2 casp2 ccnb1 ccnb2 cdh1 chd8 cnp csf3a ctnna1 ctsba cul4b cyp11a1.1
dnmt1 dtl enpp1 entpd1 epcam flna fn1b fzd2 gfi1b grna hmmr hmox1a hspa5 ifi30a il1b ippk irag2 itpr3 kif11 llgl1 lmo7b lnx2b lpp lyn macf1a
mafba mcamb micall2a micall2b mid1ip1l mmachc mpeg1.1 myh11a myh9a mylipa ncapd2 p2rx7 pak4 pard6gb pik3c2b pitpnaa plk1 prpf8 ptpn6 rab8a racgap1 rbpja rgs2 rock2a sass6
slc16a3b slc25a25a slc7a7 sox19b srgap2 tgfb1b tnfb tnfrsf1a tnpo2a top2a trpv1 tspan36 urb2 vclb vegfc
